Organism: Escherichia coli K-12 MG1655
Source: iModulonDB, dataset precise1k
Method: independent component analysis of an RNA expression compendium
Expression variance explained: 0.18%

Member genes:
- mog (b0009): molybdopterin adenylyltransferase [Nucleotide transport and metabolism]
- pdhR (b0113): DNA-binding transcriptional dual regulator PdhR [Transcription]
- map (b0168): methionine aminopeptidase [Amino acid transport and metabolism]
- yajQ (b0426): nucleotide binding protein [Function unknown]
- ppiB (b0525): peptidyl-prolyl cis-trans isomerase B [Post-translational modification, protein turnover,and chaperones]
- nfsB (b0578): NAD(P)H nitroreductase NfsB [Energy production and conversion]
- trxB (b0888): thioredoxin reductase [Post-translational modification, protein turnover,and chaperones]
- mgsA (b0963): methylglyoxal synthase [Carbohydrate transport and metabolism]
- yccA (b0970): modulator of FtsH protease [Function unknown]
- ycfJ (b1110): PF05433 family protein YcfJ [Function unknown]
- slyB (b1641): outer membrane lipoprotein SlyB [Cell wall/membrane/envelope biogenesis]
- ydhC (b1660): putative transporter YdhC [Amino acid transport and metabolism]
- yeeE (b2013): inner membrane protein YeeE [Function unknown]
- yeiP (b2171): elongation factor P family protein [Translation, ribosomal structure and biogenesis]
- yfcZ (b2343): DUF406 domain-containing protein YfcZ [Function unknown]
- ptsP (b2829): phosphoenolpyruvate-protein phosphotransferase PtsP [Signal transduction mechanisms]
- rppH (b2830): RNA pyrophosphohydrolase [Replication, recombination and repair]
- rpmA (b3185): 50S ribosomal subunit protein L27 [Translation, ribosomal structure and biogenesis]
- rplU (b3186): 50S ribosomal subunit protein L21 [Translation, ribosomal structure and biogenesis]
- gltF (b3214): periplasmic protein GltF [Cell motility]
- nfuA (b3414): iron-sulfur cluster carrier protein NfuA [Post-translational modification, protein turnover,and chaperones]
- yibL (b3602): DUF2810 domain-containing protein YibL [Function unknown]
- rbsD (b3748): D-ribose pyranase [Carbohydrate transport and metabolism]
- ubiC (b4039): chorismate lyase [Coenzyme transport and metabolism]
- efp (b4147): protein chain elongation factor EF-P [Translation, ribosomal structure and biogenesis]
- ppa (b4226): inorganic pyrophosphatase [Energy production and conversion]

iModulon: nquinone ALE 3 iModulon
Function: ubiC KO and associated adaptive regulatory changes
Category: Uncharacterized
